Disease: spondyloepiphyseal dysplasia Stanescu type
Species: Rattus norvegicus
Database: Rat Genome Database disease ontology annotations
Description: A spondyloepiphyseal dysplasia characterized by accumulation of glycoprotein in chondrocytes, progressive joint contracture with premature degenerative joint disease, generalized platyspondyly, hypoplastic pelvis, epiphyseal flattening with metaphyseal splaying of the long bones, and enlarged phalangeal epimetaphyses of the hands that has material basis in heterozygous mutation in COL2A1 on chromosome 12q13.11.
Identifier: DOID:0112281
Synonyms: SED, Stanescu type; SEDSTN; Stanescu type of spondyloepiphyseal dysplasia
Parent terms: is a autosomal dominant disease; is a spondyloepiphyseal dysplasia
Evidence codes: ISO sequence orthology

Genes annotated directly (1):
- Col2a1 (collagen type II alpha 1 chain): ISO from OMIM; ISO from ClinVar PMID:12429249
